BCL6B (BCL6B transcription repressor)
Homo sapiens, ChEA3 tissue library, muscle

Content: genes co-expressed with the factor in samples of this tissue

Co-expressed genes (300):
ESAM, CDH5, SH2D3C, SOX7, DLL4, HSPA12B, ARHGEF15, PCDH12, ICAM2, ROBO4, TIE1, RASIP1, GIMAP6, GPIHBP1, PDGFB, KANK3, CLEC14A, SCARF1, AC255361.1, CD93, COX4I2, EMCN, PPP1R16B, CA4, SYPL2,
DIPK2B, TMEM273, TCF15, SCN4B, MFNG, TM4SF18, CBFA2T3, ANK1, CD300LG, MAP6D1, MEOX1, MMRN2, SOX18, CARNS1, MAMSTR, GJA4, NOTCH4, CYYR1, ERG, ACHE, SRL, CKMT2, TAL1, PALD1, SBK1,
GIMAP4, ASB12, CNNM4, ECSCR, DMTN, TM6SF1, APOBEC2, GOT2, TMEM143, RAMP2, FBP2, PIK3C2B, CACNG1, ADSS1, PGAM2, COQ10A, AKAP1, S100A1, GIMAP1, CCDC28B, TDRD10, TMEM38A, GRAP, ABI3, TNNT3,
HIGD1B, TNNC2, CD34, PACSIN3, MYADML2, FXYD1, PRKACA, EEF1A2, PTGES3L, LDHD, GIMAP8, ENO3, CACNB1, KCNA7, TMOD4, SEMA3G, COQ9, TNNI2, MYOZ3, PPM1J, DNAJA4, HJV, GIMAP7, HADH, STIM1,
SCN1B, PCDH1, LRRC20, FOXO4, TTYH2, ENSA, SMTNL2, ILRUN, PROB1, RET, APLNR, KCNT1, SEMA6C, UBAC1, TCEA3, SAMM50, MAOB, ADCY4, ACADS, DYNLL2, TUBA8, SLN, COBL, GAMT, MACROD1,
RPL3L, COX6A2, ST3GAL3, CHCHD3, DUSP29, CASQ1, IMPA2, IDH2, CNKSR1, THRA, PHYH, MYOZ1, RASD2, AMIGO1, NEURL1, PIP4K2B, HYAL1, TMEM150C, GPT, DHRS7C, PEX5, PLCD4, CAMK2A, SLC25A11, ECH1,
PECAM1, CRAT, ECSIT, USP2, SGCG, CPT1B, LMO1, RGMA, ARX, TRIM54, LBX1, TLE2, TSPAN7, OXA1L, VDAC3, SRPK3, ST6GALNAC2, TCAP, CCDC69, IPO13, TECR, NDUFB10, DENND4B, FITM1, LRRC14B,
TRIM7, ASB10, KLHDC3, DBNDD2, RMND5B, MVB12B, COQ8A, PHKG1, DUSP13B, RPUSD4, SHISA4, GPD1, PERM1, COQ6, SLC6A1, MYL11, MYL1, PLPP7, CACNG6, PEBP4, PFKFB1, CUTC, NDUFV1, UQCRFS1, ACADVL,
MECR, OSBPL1A, NOL3, BIN1, STAC3, SGCA, LHX6, RNASE1, ALDH5A1, ORAI1, CS, LSMEM1, SLC29A2, UCKL1, BLCAP, SMCO1, LMO2, FUNDC2, MDH2, CD1C, QDPR, STBD1, MRPS18B, CYC1, CLYBL,
FAM78B, FAM47E-STBD1, WDR62, DUSP26, BTBD6, FAM220A, SH2B2, KBTBD12, NATD1, P2RY2, FHOD1, RGL2, TAFAZZIN, NMNAT3, NIPSNAP3B, ANKRD46, SPNS2, TRAK1, RAMP3, NDUFS3, TMEM52, SLC25A12, SIRT3, REM1, ZBTB18,
SLC24A3, STAT5B, NDUFS2, RSAD1, ANKRD23, FHL3, CCM2L, STK25, PGM1, RTN2, ENDOG, GPRC5B, KLHL38, KCNJ12, PYGM, SLC25A4, KCNS3, RILP, PANK4, DNAJB6, BTNL9, CLIC5, OGDH, UBE2D4, C6orf136,
PLAAT1, PDK2, ACADM, ACE, LRRC39, DEXI, MAPK12, TRIM45, KCNJ11, CHCHD10, HHATL, GYS1, RPP25L, NUDT8, ADHFE1, NDRG2, GOT1, RNF157, MAPT, FNDC5, ESRRA, EFCC1, CIROZ, CTDNEP1, VGLL2
